microRNA set: cell trailing edge (GO:0031254)
Species: Mus musculus
Database: miEAA, GO Annotations indirect mature

microRNAs (2):
mmu-let-7b-5p, mmu-miR-34b-5p
